Organism: Homo sapiens
Source: Enrichr library PheWeb 2019
Set type: genes mapped to variants associated with a trait
Resource: http://pheweb.sph.umich.edu/

Genes (17):
ACSL1, ADAMTS10, AL117190.3, DLX6, EPHA7, ERCC3, GLI3, GPR37, MAP3K7, OSBPL9, PCDH1, RP11-701P16.2, SEM1, SRRM4, TBCEL, TSNARE1, VWF

Set: Disorders of adrenal glands
